# biphenyls

Organism: Homo sapiens
Source: Harmonizome dataset GeneRIF Biological Term Annotations
Set type: biological term
Association: gene-biological term associations from literature-supported statements describing functions of genes
Measurement: association by literature curation

Genes (7):
- THRB (thyroid hormone receptor beta)
- ABCB1 (ATP binding cassette subfamily B member 1)
- GSTM1 (glutathione S-transferase mu 1)
- CXCL8 (C-X-C motif chemokine ligand 8)
- GSTP1 (glutathione S-transferase pi 1)
- CYP1A1 (cytochrome P450 family 1 subfamily A member 1)
- RXRB (retinoid X receptor beta)
